PARD6A (Homo sapiens): relations recorded in curated interaction databases

PARD6A interacts with APP (BioGRID) [PMID 21244100]; ARHGAP17 (BioGRID) [PMID 16678097]; ARID5B (IntAct/BioGRID) [PMID 26496610]; ASH1L (IntAct/BioGRID) [PMID 26496610]; CDC42 (BIND/IntAct/BioGRID/HPRD) [PMID 10873802, 10934474, 11260256, 14676191, 21311754]; CDH5 (IntAct/HPRD) [PMID 17057644]; CRB3 (HPRD) [PMID 14718572]; DGKZ (BioGRID) [PMID 17350623]; DNAAF10 (IntAct/BioGRID) [PMID 14676191]; DPP9 (IntAct/BioGRID) [PMID 26496610]; DVL2 (IntAct/HPRD) [PMID 19379695]; ECT2 (BioGRID/HPRD) [PMID 15254234]; ELP3 (IntAct/BioGRID) [PMID 26496610]; EPHB4 (IntAct/BioGRID) [PMID 26496610]; F2RL2 (HPRD) [PMID 17057644]; FBXO31 (BioGRID) [PMID 23469015]; FOXN2 (IntAct) [PMID 15782111]; GLS (HPRD) [PMID 12629547]; GLUD1 (IntAct/BioGRID) [PMID 26496610]; GRB2 (IntAct/BioGRID) [PMID 25814554]; HTT (IntAct/DIP) [PMID 25942483]; KIF1B (IntAct/BioGRID) [PMID 26496610]; LLGL1 (IntAct/BioGRID) [PMID 14676191, 26496610]; LLGL2 (IntAct/BioGRID) [PMID 14676191, 20360068, 26344197, 26496610, 33961781]; LRCH3 (IntAct/BioGRID) [PMID 26496610].
PARD6A interacts with MAP2K5 (BioGRID) [PMID 12813044]; MAP3K20 (IntAct/BioGRID) [PMID 26496610]; MARK2 (BioGRID/HPRD) [PMID 14676191]; MARK4 (BioGRID) [PMID 14676191]; NOL8 (IntAct/BioGRID) [PMID 26496610]; ORC2 (IntAct/BioGRID) [PMID 26496610]; PALS1 (BioGRID) [PMID 12545177]; PARD3 (BIND/IntAct/DIP/BioGRID) [PMID 11257119, 12459187, 14676191, 17057644, 22883624, 25942483 and 1 more]; PARD6B (IntAct/BioGRID/HPRD) [PMID 14676191, 26496610]; PATJ (IntAct) [PMID 17057644]; PDRG1 (IntAct/BioGRID) [PMID 14676191]; PIH1D1 (IntAct/BioGRID) [PMID 14676191]; PIK3R3 (IntAct/BioGRID) [PMID 25814554]; PIK3R4 (IntAct/BioGRID) [PMID 26496610]; PKHD1 (BioGRID) [PMID 11257119, 12459187, 14676191, 22883624, 26496610]; PLCB1 (BIND/HPRD) [PMID 15782111]; PLCB3 (BIND/IntAct/HPRD) [PMID 15782111]; PLXNA3 (IntAct/BioGRID) [PMID 26496610]; PMS2 (IntAct/BioGRID) [PMID 26496610]; PNMA1 (IntAct) [PMID 14676191]; PRDX3 (IntAct/BioGRID) [PMID 26496610]; PRICKLE1 (HPRD) [PMID 19379695]; PRKCA (BioGRID) [PMID 25118327]; PRKCG (HPRD) [PMID 14676191]; PRKCH (HPRD) [PMID 17335965].
PARD6A interacts with PRKCI (BIND/IntAct/BioGRID/HPRD) [PMID 11257119, 11260256, 12813044, 14676191, 15590654, 16189514 and 6 more]; PRKCZ (IntAct/BioGRID/HPRD) [PMID 11260256, 12813044, 14676191, 15254234, 16189514, 17057644 and 5 more]; PTPN21 (IntAct/BioGRID) [PMID 32296183]; RAB11A (DIP) [PMID 25942483]; RAC1 (IntAct/BioGRID) [PMID 10873802, 11260256]; RASSF8 (IntAct/BioGRID) [PMID 26496610]; RHOQ (BioGRID/HPRD) [PMID 10934474]; RICTOR (BioGRID) [PMID 20978191]; RNF146 (BioGRID) [PMID 27521426]; RPAP3 (IntAct/BioGRID) [PMID 14676191]; SIRT6 (IntAct/BioGRID) [PMID 26496610]; SMARCA4 (BioGRID) [PMID 26496610]; SMURF1 (BioGRID) [PMID 15761148, 21262463]; SMURF2 (IntAct/HPRD) [PMID 19379695]; SUGT1 (IntAct/BioGRID) [PMID 14676191]; TGFBR1 (BIND/BioGRID) [PMID 15761148, 15761153]; TJP1 (BioGRID) [PMID 11257119]; TMEM126A (IntAct/BioGRID) [PMID 26496610]; TP53BP2 (IntAct/BioGRID) [PMID 26496610]; TTC3 (IntAct/BioGRID) [PMID 26496610]; TUBG1 (BioGRID) [PMID 23469015]; VHL (BioGRID) [PMID 17101696]; WDR83 (BioGRID) [PMID 23439680]; YAF2 (HPRD) [PMID 17057644]; YWHAH (IntAct/BioGRID/HPRD) [PMID 14676191].
PARD6A interacts with YWHAZ (BioGRID/HPRD) [PMID 14676191].
PARD6A is in a complex with CDH5 (CORUM) [PMID 17057644]; HOOK2 (CORUM) [PMID 27624926]; KIF3A (CORUM) [PMID 15048131]; KIF3B (CORUM) [PMID 15048131]; PALS1 (CORUM) [PMID 12545177]; PARD3 (IntAct/CORUM) [PMID 12545177, 14681455, 15048131, 15782111, 17057644, 18005931 and 1 more]; PARD3B (CORUM) [PMID 11260256]; PLCB1 (CORUM) [PMID 15782111]; PLCB3 (CORUM) [PMID 15782111]; PRKCI (IntAct/CORUM) [PMID 11260256, 14681455, 15048131, 18005931, 27624926]; PRKCZ (IntAct) [PMID 14681455, 18005931]; TGFBR1 (CORUM) [PMID 15761148]; TGFBR2 (CORUM) [PMID 15761148].